Compound: RO 16-6491
Species: Homo sapiens
Database: Probes & Drugs

Targets (6):
- MAOB (monoamine oxidase B): biochemical pActivity 6.0
- MAOA (monoamine oxidase A): biochemical pActivity 5.3
- TSHR (thyroid stimulating hormone receptor): biochemical pActivity 5.2
- NFKB1 (nuclear factor kappa B subunit 1): biochemical pActivity 5.0
- CHRM1 (cholinergic receptor muscarinic 1): biochemical pActivity 7.65
- CYP1A2 (cytochrome P450 family 1 subfamily A member 2): biochemical pActivity 4.95
